# PMC3145607__F5

Organism: Homo sapiens
Source: Harmonizome dataset PFOCR Pathway Figure Associations 2024
Set type: pathway
Association: protein-pathway associations extracted from figures in published literature
Measurement: association by literature curation

Ingenuity Pathway Analysis (IPA) on genes modulated by BaP in G1-enriched MCF7 cell cultures (Pathway Figure Optical Character Recognition, )

Genes (25):
STMN1 GNAS CDH10 PKD2 PAWR EGR1 MYLK ATF4 FGFR2 BLMH ANGPT2 PHIP NKX3-1 PTN CD4 JUN KRT18 IL27RA PTGER4 FGF13 RASGRP1 HOXB7 NAB1 PAQR3 RPRM

Study: PMC3145607
Link: https://pfocr.wikipathways.org/figures/PMC3145607__F5.html
